Phenotype: hyohyoideus
Organism: Danio rerio
Source: ZFIN single-gene phenotypes, by affected structure or process
Aspect: zebrafish anatomy
Is a ventral,paired hyoid muscle that inserts at the most anterior basibranchial and also at the posterior ends of the ceratohyals and functions in jaw closure.
Identifier: ZFA:0007052
Synonyms: hyohyal
Parent terms: is a hyoid muscle
Child terms with annotated genes: abductor hyohyoid (3); inferior hyohyoid (1); adductor hyohyoid (4)

Genes whose perturbation gives this phenotype (14):
- smyd1b (SET and MYND domain containing 1b): (decreased amount) smyd1b<sa15678/sa15678> ZDB-PUB-210508-1; (decreased distribution) smyd1b<sa15678/sa15678> ZDB-PUB-210508-1
- mef2ca (myocyte enhancer factor 2ca): (inverted) mef2ca<b1086/b1086> ZDB-PUB-191204-12
- scxa (scleraxis bHLH transcription factor a): (skeletal muscle cell mislocalised) scxa<kg170/kg170> (AB) ZDB-PUB-190518-9
- mob4 (MOB family member 4, phocein): (left side separated from hyohyoideus right side) mob4<pc43/pc43> ZDB-PUB-220624-17
- psmb1 (proteasome 20S subunit beta 1): (absence of anatomical entity) psmb1<hi2939Tg/hi2939Tg> ZDB-PUB-240823-2
- lmod3 (leiomodin 3 (fetal)): (left side separated from hyohyoideus right side) lmod3<sa13018/sa13018>; pc11Tg ZDB-PUB-220212-10
- aldh1a2 (aldehyde dehydrogenase 1 family, member A2): (decreased length) aldh1a2<i26/i26> ZDB-PUB-011002-4
- cyp26b1 (cytochrome P450 family 26 subfamily B member 1): (skeletal muscle cell mislocalised) cyp26b1<b1024/b1024>; au101Tg; y1Tg ZDB-PUB-171212-10
- barx1 (BARX homeobox 1): (inverted) barx1<fh331/fh331>; y1Tg ZDB-PUB-130703-13
- edn1 (endothelin 1): (decreased length) edn1<tf216b/tf216b> ZDB-PUB-000824-27
- ext2 (exostosin glycosyltransferase 2): (absent) ext2<to273b/to273b> ZDB-PUB-140513-351
- gdf3 (growth differentiation factor 3): (absent) gdf3<fb20a/fb20a> ZDB-PUB-180802-10
- tmod4 (tropomodulin 4 (muscle)): (misaligned away from hyohyoideus) tmod4<pc20/pc20>; pc11Tg ZDB-PUB-141008-5
- tbx1 (T-box transcription factor 1): (absent) tbx1<tu285/tu285> ZDB-PUB-180802-10

Further genes annotated to more specific terms (4):
gfra3, ret, myo18b, artnb
